Organism: Homo sapiens
Source: Harmonizome dataset PFOCR Pathway Figure Associations 2024
Set type: pathway
Association: protein-pathway associations extracted from figures in published literature
Measurement: association by literature curation

Genes (15):
IRF3, APC, LYN, BTK, PLCG1, NKD2, MTOR, BCR, NMT1, MYD88, LCK, NEURL1, LAT, ZAP70, TLR4

Gene set: PMC10940682__F6
N-myristoylation is involved in the regulation of multiple cellular signal transduction pathways (Pathway Figure Optical Character Recognition, )
Study: PMC10940682
Link: https://pfocr.wikipathways.org/figures/PMC10940682__F6.html
